VIIAt (part 2 of 3)
Homo sapiens, Harmonizome dataset Allen Brain Atlas Adult Human Brain Tissue Gene Expression Profiles

Set type: tissue
Association: gene-tissue associations by differential expression of gene across tissues
Measurement: gene expression by microarray

High expression, continued:
C12orf57, ST7-OT3, SRRM2, RGPD1, ZNG1E, DOP1B, REPS1, ZXDB, CARMIL1, STARD10, SSTR2, IGLL3P, FBXL20, CDH18, CPLANE1, FBXO27, SPTSSA, LOC100130285, RASA2, LOC728175, OR1F1, DELE1, CCDC22, TMEM106C, TBC1D20,
KAT5, ASGR1, RAF1, UNC80, BCAT2, EPM2AIP1, KRIT1, SLC26A8, FBXO44, POLD3, SGF29, TRIM17, EZH1, TPD52L2, ZNF398, PGBD3, CYP26B1, SP4, PER2, PHF2, GADD45G, SRSF10, ZNF574, MLLT6, LOC389765,
CCDC142, POLE, RBMX2, MTRF1, TFB1M, KBTBD4, BTBD3, C11orf58, TEX10, PARD6A, ZNF551, OXSR1, NRG2, NIPAL3, CRY1, ZC3H11A, RARS2, FMNL3, ANKRD36C, TMEM163, MLH1, NAE1, TNK1, BRWD3, SPDYE3,
NHEJ1, RBM26, ZNF740, DHRS13, SLC25A42, ANAPC10, CNOT6, ORC4, ZBTB44, STAG3L4, SUPT16H, LSM14B, SLC6A7, HMGXB4, KLHDC4, RAD51C, RASSF7, GTF2F1, AQR, SLC5A5, RPL37A, VHL, LINC02145, FEM1C, RALGPS1,
NAB1, H4C14, MAGIX, MEIS1, DDX56, KRT33B, ZNF407, ZNF335, TEP1, KCNK1, WFIKKN1, EN2, UPF1, ZCCHC10, DUSP5, AHCTF1, NEUROD1, AGO2, BEST3, PAPPA2, ORM1, ALDH1A3, PCF11, SBK1, CHTF18,
PGLYRP2, ZNF821, USP34, MTRF1L, PANK2, FIRRM, ZNF641, NKAIN1, COL6A1, GRB7, TSPAN5, CA9, RNF138, DRG1, ZBED8L, C5orf24, ABTB1, ZNF250, FBXO4, PDIK1L, MIR124-1HG, ZNF793, TCF19, MYNN, LINC02210,
TTC31, RPL9, E4F1, MCM6, PCDHGB3, MB21D2, HNRNPA1P35, ENKD1, TARBP2, FAM153B, PHKG1, PROCA1, UTP15, ZNF644, NYNRIN, NFKBIL1, YY1, NTF3, RNF216P1, RPRD1B, GPR180, RIMS2, LUC7L3, MST1, LYPLA1,
DHRS4L2, CHD1, LRP2BP, ZNF280C, DAB2IP, MMADHC, PCNX2, IL16, CNOT3, HSD17B11, HNRNPA1L2, USP1, SLC35F3, RNF40, ATP7B, RNF34, TTF1, PPP4R3B, TXNDC12, SNW1, LOC157562, USP13, NADK, HNRNPH1, AXIN2,
QSOX2, LOC100288315, ANK3, FRY, LARP4B, PLXNB2, DACT1, TRIM46, CREB3L4, ZNF197, SYNE4, PDXDC2P-NPIPB14P, SKA2, GRIK2, PIAS1, SAT2, GRM4, TXN2, ANAPC16, GPR162, ZNF444, RBM27, C1orf220, PCM1, HDGFL2,
MED17, TSLIG1, LOC100128398, ZIC3, GALK1, PPARGC1B, FZD7, BRD7, EGFL8, C8G, RFX7, ZNF514, NPDC1, WDR82, PTPRR, BDKRB2, SLC46A2, TRAPPC11, ELP4, SLC26A5, ANAPC2, STRC, WDR73, MTCL1, NRDE2,
METTL23, AMDHD1, BRD9, SLC2A8, RBMY1A3P, TEKT3, PPOX, USP42, CNTRL, SNCAIP, E2F6, SMNDC1, CDK9, HDAC6, CCNE1, TRIM72, SH2B2, CES2, SLC25A27, ZNF345, SORBS3, MMP24, SYNE1, TUBGCP6, DDX46,
LDAF1, IK, POLA1, MRPL32, ZC3H7A, ZSCAN29, AKAP8L, PIGS, PQBP1, CD2AP, FAM53B, C3orf18, PIWIL4, FBXL6, PRPF6, MTRFR, ADAM9, ZDHHC21, DHX35, INPP5E, NUP210, ZNF219, ZBTB41, VIRMA, MKNK1,
NUDCD1, PPP6R3, CLEC16A, RPL15, LINC02908, PLEKHM1, SNRK, ZNF702P, XKR7, PAX2, MOSPD3, GSTA4, LIPJ, ILF2, NFATC2IP, SMC5, RCAN3, GALNT9, LCOR, ITPKC, TMEM128, SHF, DENND6A, FCHO2, LINC02078,
INO80, AXIN1, ZNF329, SDHA, ABL2, RPL13A, GJB7, KDM8, ZNF148, CAMK4, UNK, PRC1, ZKSCAN4, P2RY11, HNRNPA0, CDK4, SIDT1, DNAJC17, TRPM7, SPDYE5, SPSB2, EFCAB7, ZHX1, U2AF1, AMY1B,
IFFO2, SLC26A6, KCNJ11, NAA60, BDP1, RPL29, FBXW10B, WFIKKN2, GP6, CEP250, RTEL1, ATOSA, SLC36A1, KTI12, SMYD4, POM121L8P, DONSON, CSKMT, NAB2, CAMKK2, TRIM11, ARL5B, SPDL1, DEPDC5, RCE1,
PHACTR4, CIC, RPS15A, DCUN1D2, TAS2R43, LGALSL, SLC38A7, SCMH1, TDP1, LOC643201, LRFN4, OSBP2, CHN2, PRR12, HLTF, LOC150776, SCAND3, ZNF559, YEATS2, PECR, RAX2, SCUBE2, MTPAP, CPNE1, SPINT1,
SETD6, THAP11, MOV10L1, GSDMB, DOP1A, UTP18, RNFT1, HYI, LOC285074, PHB2, HNRNPDL, OR5A2, RPL10L, SH3BP5, NPIPB4, CCNG2, ZNF354A, CLP1, GOLGA2P10, MEGF11, GPT, MED7, CCNI, LURAP1, GCN1,
DDX11L5, ACKR1, GMNN, TBC1D3, NUP85, H2AC4, NTM, LLGL2, PCDHGB7, ICE2, PLEKHH3, TSPAN1, EXPH5, ZNF112, PISD, HIRIP3, RHBG, TCAP, PTEN, ANP32E, MAN2C1, PHF3, CACNG2, PATL1, TLCD4,
CHD7, DMPK, COQ9, GON4L, HYCC2, CTPS2, MAB21L1, ZNF251, FLJ37201, GPATCH8, ZNF589, LOC730268, OR9Q1, FAM13A, PGM2, PATJ, ZFTRAF1, INO80E, MROH1, PMS2P3, H4C8, COQ8B, BICD1, SH3GL2, THRAP3,
SNAPC2, SELENOK, UQCC4, MSRA, CLUHP3, STAC, ACSM1, MIIP, CSK, DGCR5, POLR2K, ZNF383, TUB, MTMR8, MAPK7, CRAMP1, CYAT1, PPARG, GRM6, ALPL, RBFOX3, TAS2R20, WASH2P, RNF216, EEF1A1,
FAM184A, DUS2, LOC442572, NPIPB15, CDYL2, MMP21, PAN2, CRB1, NXF1, BDH1, SRRT, RIC1, DYNLT2, PRKRIP1, SND1-IT1, CROCC, TELO2, WSCD2, DEK, STRA13, ZNF562, NOSIP, QRSL1, WDR11, FAM120B,
STAG1, VPS26A, FKBP14, OR10K1, TMEM69, MPG, EIF2B4, ZNF536, RBIS, GRIA4, CDK5RAP3, SHARPIN, RABGAP1L, SLC27A3, GIPC3, RIT2, NBPF11, IRF2BP1, FXR2, AS3MT, ULK3, PADI6, C10orf53, ESYT3, ELK1,
SPDYE2B, FANCD2, ADAMTS7P3, IGLL1, SNIP1, ASB7, RPUSD4, IGF2BP2, GPR52, GLCCI1, ZIM2, CDH7, MTFMT, MITD1, NSUN6, ZSCAN26, TRAPPC8, PKN1, NRF1, CLPP, RBM10, LZTR1, OXCT2, NSD3, H1-2,
IGIP, ADAMTS13, LOC100132261, DHX9, FAM222A-AS1, UPK3B, PURA, PDE9A, MAP3K6, PDRG1, LOC649294, PPM1A, HLA-DPB2, POLR2H, GPR19, KRT18, SNHG17, SHROOM3, TMEM109, CCNP, CKMT1A, LOC100506282, TCAIM, FBXO22, PHF19,
OR6N2, ABCC10, HNRNPA3P1, NVL, FASTKD3, NUP42, MAPK15, CEP120, C10orf95, TOP2B, TOP3A, N4BP3, GNB3, SIRAL2, FSTL5, RAB37, ATRIP, C16orf86, CNTLN, MIER3, COL19A1, PUM2, PIK3R3, CRK, KMT2B,
QRICH1, IQCN, PROSER1, PIGG, SUGT1P4-STRA6LP-CCDC180, YY1AP1, NXPH4, ZFP3, ZNF79, CDC42EP4, CADPS2, REC8, ATAD3A, HECTD1, ELMO2, ZNF143, MYO1C, PPP4C, PYGO1, CYP21A2, RNF111, ZNF654, C2CD5, WDFY3, BMP4,
RBCK1, CCT4, BAZ2A, KDM4C, MCTS1, MXD4, ZKSCAN8P1, ZHX3, MTERF2, MTF2, BTNL2, TEKTIP1, PLAG1, LINC00999, PCDHGA9, GNL3L, TSC1, ZNF12, RHOF, FCSK, CTC1, PKMYT1, KDM1A, GOLGA4, KDM3B,
SPDYE1, SNX11, CNNM3, NFX1, FLRT3, AGAP4, ZNF384, ACP7, AFG2A, DPY19L1P1, TAS2R5, NPEPL1, PAX6, PPP1R3F, TRA2B, RNF148, ZBTB11, TUG1, TTLL1, TIGD3, RBM5, SLC35E4, GTF3C5, EPG5, TCEANC,
ANKRD12, SF3B3, MTA1, GPHN, HPCAL1, RASGEF1C, GTF2A1, TAS2R4, RUFY2, ZNF518A, NUP62, NCK1, ZNF681, TOR2A, CA10, CCNB1IP1, PPP2R5B, MTHFS, SIAH2, PARL, CBS, ERCC3, PER3, PPIE, SPNS1,
NRXN3, ZNF768, ZNF845, GTPBP1, TRIM13, EML5, PPP2R2D, KCND3, TRAPPC2, TCF4, BRD2, ZNF596, KATNA1, ERGIC1, KLHDC2, CICP26, RNF103, RNF113A, ZNF274, FMR1, SETDB1, NBPF15, ZFYVE28, RIMS1, STAM,
NACA2, KRABD3, LOC253842, P3H1, EXOSC1, RNF149, CA3, TRIM39, PYGB, LNX2, PRP4K, CIAO3, PCGF3, TLL1, CSNK1G1, TAFAZZIN, EIF1AX, CCDC93, CTSF, ACY1, ARID2, ARHGAP9, TM9SF2, EIF2A, TBP,
PMS2P4, POGLUT2, VIT, ECI1, SEMA6C, THAP6, EMSY, GPR135, ZFAND4, BMS1P1, SHPRH, MBTPS2, LSM14A, ISG20L2, RADIL, KLHL36, EEF1DP3, HMGN2, ENO2, ELP1, SRSF11, KCTD8, ADPRM, AKAIN1, TIMM23,
HPDL, STXBP5L, RPS19BP1, BCL2L1, TPCN2, SZT2, MCMBP, LGALS13, LINC00526, TXNDC16, AP4S1, LOC100288893, CCDC66, RNF212, KCND2, NRM, IGSF21, BANK1, LONRF3, EXOC4, SLC22A31, LOC392264, TARDBP, FOXN3-AS1, KLHL22,
MTBP, IGFBPL1, PRSS33, ANKRD36B, PCBP1, EMD, SNHG10, ZNF134, ZNF334, RPS6KA4, GRID2, DND1P2, RRN3, KPTN, MGAT4B, INPP5B, LRRN4CL, ZNF620, HSPB7, TXNDC15, RGS17, KRT24, NIPBL, TTC21B, GSTA1,
CALN1, XKR6, MBD5, NSUN5P1, BAZ2B, TPRN, PRIM1, FAT2, RPL7, FAM182A, GZF1, ZSCAN20, BCLAF1, SLITRK4, PIK3IP1, BTG1, GPX7, HNRNPH3, NR3C1, POLH, CUTALP, ZKSCAN8, SUN1, H2AB2, HDAC3,
ASB15, JPH4, POMT1, GABRD, SPDYA, EVA1C, TET1, ABHD18, CCSER1, ZNF318, TPCN1, LPCAT4, TRPM3, BCOR, ANGPTL7, FCRL6, PRPF31, TSC2, PCNA, GCHFR, LRR1, MGARP, LMBRD1, STARD5, ZNF678,
BEND3, IGDCC3, TRIM67, ZNF547, SOX12, KMT5B, STX3, LXN, PPM1B, CPSF1, CCT7, CCT8, RRM1, SLC9A5, ABHD17A, RPL3P2, ZFP91, ARL5A, LHFPL6, FHIP1A, LCLAT1, DKFZP586I1420, PTPRB, NANOGP1, CCDC57,
TAS2R45, WDR74, KHDRBS1, UGDH, SPEN, H4C1, CYP2C18, PRPF38A, ZBTB18, CACNA1A, ZNF830, RELA, CENPVL1, DDX23, ASB3, SLIRP-OT1, GRWD1, H3P6, KDM4B, SAPCD1, NSMCE4A, MAGEE2, PDZD7, SMA4, GCK,
SF3A3, GSTCD, ACAP3, KIF25, PAIP2, MIRLET7BHG, C14orf93, AGO3, GPR107, OFD1, VPS16, NPM1P39, TRPV1, TBC1D3P5, TMEM9B, ZNF136, DDX31, CKMT1B, SP2, ELAVL3, IL37, ANKK1, LRRC47, RPS17, MLXIP,
ZIC4, ZNF484, CORO2A, PRKAB1, ACTL6B, ZBED5, CADM3, CEP68, SNX14, LEMD3, LOC643630, APAF1, FOSL1, ZNF395, MAF, ERCC8, EIF3A, KLHL23, ARRB2, IRF3, ESCO1, FPGS, AMH, RPS6KA5, MCM3AP-AS1,
RHOD, ZNF337, PNPLA2, ABHD17AP3, PDCD6IPP2, SUGP1, TUBD1, MEG3, FBXW4P1, ZNF501, SDF4, USP22, LRRC37A17P, NPR2, MARCHF9, BEND7, RASL11A, MBD6, LOC653602, SRRM3, LOC284926, PDK2, AP2A2, VN1R1, CDC34,
MALT1, MBD4, PRPF3, HECTD4, PCDHGA4, FBXO5, MEN1, TENT5B, PDXDC1, CCDC110, COL27A1, GPAT4, USPL1, PTGES2, NFIX, APPBP2, PDLIM1, HDAC10, APMAP, SPSB3, ATP4A, ZFPM2, RINT1, PCOLCE, THAP3,
MINAR1, UTP23, DEPP1, CSNK2A3, HNRNPC, PCDHB11, IFT38, SENP7, C16orf90, PLCL2, PDE1A, PI4KB, ARID4B, SEPTIN12, SSC5D, GINS2, DNAJC30, TMUB2, CBLL1, CHRNG, PDE3A, ZNF230, H3Y1, FBXL4, MPZL3,
GPR68, ZIK1, L3MBTL2, WASH3P, RNF215, ZIC1, PHIP, DDX21, CCDC85C, CNTN6, NEUROD2, INSM1, KDM6A, DCAF16, ZKSCAN7, FGFR1, PRKCZ, STEAP3, TIGD5, RRP8, ATXN2, RSBN1, PTK2B, INTS10, PHKA2,
ZNF207, AUP1, H4C5, SRCIN1, PCDHGB1, SLC37A1, CUL4A, TMEM266, PRSS30P, DIP2C, UBTF, SMCP, UBASH3B, SPTY2D1, CEL, SUV39H1, MBTPS1, CRTAM, PCMTD1, IRF7, BACH2, TMEM198B, LOC389831, SINHCAF, EXOSC3,
CYB5R4, HOOK1, RRP15, ZNF415, NUP155, C20orf203, BAG5, TPR, CDH15, BRAF, CHTOP, EXOSC10, KRT18P55, MRPL53, RMND5A, PRIM2, SLC2A3P1, LRRC45, PLPP6, TPTE2P1, ZNF564, LAMC1, LOC220729, NEU1, ATG4D,
TTC33, PKD2, MED25, PHF20L1, MYD88, SLC49A3, ZNF446, GATAD2B, POLR3GL, ZNF625, TMEM138, FSCN3, ZNF419, MYL7, GFOD3P, EEF1A2, TTC32, THOC5, CDIN1, H3C1, OR4C12, RPS9, COG4, UBE2I, PSMD9,
CATSPER2, H2AZ1, SLC10A2, HNRNPD, MON2, ARHGAP4, C3orf62, FZD1, ZNF583, ANP32A, SMIM20, PLD5, YJU2B, SNRPB, TRIM3, ZNF304, CAMSAP1, PAXIP1-DT, PPP2R1A, HACD1, TONSL, ZNF284, BRPF1, RSRC1, IDI1,
RNF207, SART3, WDR18, POLD2, SYT9, MCPH1, POLR2D, HCCAT5, LENG8, BCCIP, MFN1, GABRA6, ZNF573, HDHD3, TSPAN18, CFAP298, FBXL3, SLC16A9, PRR35, PRO2012, OBSL1, LINC01000, ARHGEF19, PLD2, CDR2L,
EDRF1, LOC100288570, SMG7, INSR, CHDH, GRPEL2, ZNF273, ZNF350, EED, LTAP1, NHLRC4, U2AF1L4, JMJD1C, PNISR, EEFSEC, NFRKB, ZNF827, ZNF761, STMND1, MCM8, SLC25A17, H3C3, MKRN1, CST6, MAU2,
RSKR, ZNF780A, RNPEP, XPO1, LTBP3, CLCN2, PLVAP, PDS5A, HNRNPUL1, ZNF83, GPR83, LOC154761, FLJ20712, CCDC171, ZNF266, MCM5, PCBP3, HOGA1, COPB1, ST8SIA5, MLX, AFF4, P4HB, NUP88, RBM17,
EHD1, ITGAE, MAGOHB, SMC3, HYLS1, LHX1, NR1D2, FASTKD1, PCK2, ZNF48, NRIP1, ARHGEF40, ASH1L-AS1, FANCG, YPEL4, CCNT1, MICU3, SLC8A2, MNS1, TRMT2A, HCG4B, GARNL3, DHX38, SRRM1, ZNF287,
ZNF132, ZNF507, SRD5A2, COPS6, RAD54L2, SGMS2, CLN3, WTAP, TNFSF4, MACF1, KLHDC8A, SMAD1, PARP2, CDH22, SERBP1, SAMD10, LOC401010, SMG9, REPIN1, ZFX, MIR31HG, PCDHGA3, E2F4, AGBL3, CARMIL2,
ERC1, UTP14A, FLII, SULT1A2, SNRNP200, CCDC116, SNX25, GPR158, MICAL1, RXRB, PPIL2, STARD9, INTS15, FAM209B, EML3, PAG1, CLUH, SART1, ZNF532, IRS1, SPINK6, EIF2B2, PLAGL2, IL17C, HILPDA,
CTDSPL, HS3ST3B1, ZNF555, TNRC6B, ZNF566, CBY1, TAS2R13, SYT4, PKLR, ARHGEF2, DGKD, ORM2, ANGEL2, GUSBP2, FNDC5, TRIM28, DENND2B, CEBPA-DT, ADAMTS18, TAF5L, TXNL4B, CEPT1, STK17A, FRAT1, FOXD4,
SCX, NPIPA3, TSEN54, SIRT6, PCLO, ZNF300, WDR5, GALNT7, EXD3, VPS72, NDUFB11, ZCCHC2, OGT, SBNO1, NSD1, PDLIM3, CLYBL, ZFP30, ZNF652, PPIH, CD70, MCU, MBL1P, OLFML1, TMEM116,
MRPL22, WDR6, ARHGEF18, TOP3B, XPO4, LOC729409, USP32P2, ANKRD10, LCE2A, CAD, RNF41, RDM1, PHTF1, ZC3H6, CPEB4, LINC01128, RBM12B-AS1, CHD4, ZNF3, APEX1, SEZ6, LOC100130700, RMP64, KRT8P41, LUC7L2,
PORCN, KAZN, FAABTP, ZNF549, RELN, POLR1C, GPR137C, B4GALT3, RRM2, FBXL5, METTL13, COL7A1, CTRL, TBC1D3F, ORAI3, ZNF441, ECHDC3, RYR1, KPNA5, ACTR5, CELF4, PRKAB2, HAUS4, H1-4, PKD1P1,
GLS2, HCFC1, NAXD, COLEC11, MED20, ERRFI1, LOC728637, KCNAB3, SSTR5, PSPN, BCL2A1, INPP5J, ZBTB25, ZC3H8, ZNF253, LARP1B, TRARG1, FIGNL2, SRSF3, CCDC148, CRTC3, ZNF26, SREK1IP1, LIMA1, NDRG3,
LOC401127, DNAJB5, TMEM51, PAX5, NCOR1, MIR9-3HG, PTPN4, H4C3, ZNF142, HAUS3, RBM41, PRECSIT, PRMT1, PGC, CSNK2B, MBLAC2, BUB1B, COX17, OVCA2, PUSL1, PPM1D, KRTAP4-2, ARID3B, LRRC38, FAM221A,
ATF4, ATF7IP, DSCR4, ZDHHC11, HMCN2, OGA, TAF1L, MORC4, STT3A, COQ10A, ARF6, LYSMD3, ZNF416, SMPD2, CIPC, PCBP1-AS1, EPS8L2, SSU72L6, TRRAP, SPTBN4, WDR90, PCDHGA12, GDPD3, GRM1, SLC19A2,
SMPD4, RPS6, AKIP1, LIN7A, DUSP26, RSL1D1, MARK3, CREB1, MIER1, THRSP, ACAD9, CARD8, PCDHA8, RAPGEF6, PTAR1, TMEM35B, CCDC136, SPOP, PDE4DIP, ADGRF1, ENPP3, MYCBP, TMCO2, ALDH1A1, ALOX5,
CYP39A1, MGC27345, ALPI, PLA2G15, ZC3H10, PAXIP1, SHANK3, UHRF1, CCDC134, AGAP9, DCP2, ICA1, EOMES, HELZ, RPS6KA1, ETV3, SIRT4, SPTB, CERS5, ORMDL1, STRIP1, DDX5, GDPD5, CST2, MCF2L-AS1,
SIAH1, TUFT1, ARHGAP22, BRAT1, NEURL2, RUNDC3B, RPS2, CCT3, MAST1, SH2D6, DIPK2A, GAREM1, LRRC74BNL, AOPEP, GGH, NAIF1, TTC17, MRI1, CYP2A13, TMEM216, MED9, KCTD14, ZNF764, ZSWIM5, MIR4453HG,
NAPRT, TIFA, GPBP1, SUPT7L, DFFB, LMBR1L, CHD8, GTF2A2, WFDC5, PIM1, RGN, FAM131B, TAP2, TIMM29, PAXBP1, TMEM61, ABLIM3, TSPAN7, LDLR, STK26, ZNF526, VPS33B, MFAP3, THAP2, PRSS55,
SFTPA1, PRR20A, KRTAP10-1, RHOT2, MXD1, POLR3H, NUBP1, SLC35G2, AEBP2, TBC1D8, ANP32A-IT1, LINC00312, KDM5C, JUP, MIS12, MDK, ZNF572, TARBP1, LGR4, LCN9, DOLPP1, RPS12, TRANK1, ASB8, USP19,
CALCOCO1, ABCB8, TNRC18, SECISBP2, HAUS1, HMGN4, NUMB, MRE11, CHRD, ZNF519, PHC3, RAVER2, PRSS38, H2AC11, NFIB, HAT1, LOC100133315, ADAM20, CYC1, CDHR3, CCZ1B, RNF8, RARS1, EIF3J-DT, OBSCN,
ZNF600, CYP2E1, PDPR, ZNF704, ZNF607, DDHD2, PLA2G3, ZNF37BP, TEAD4, SEPHS1, EPHB3, RUFY1, PRRT4, LOC730153, CSNK1G2, H2BC26, IQSEC3, ABCA17P, NBPF7P, WHR1, WHAMM, FREM1, RBM14, GFPT2, CYGB,
GOLGA8A, MAPK1IP1L, ZNF875, ZNF840P, SYBU, DUBR, TSPAN9, ZRANB2, SYCP2, CIART, ZNF521, GABPB1, LCE2C, GLYCTK, MSH6, PDE6D, RPS6KB1, ZKSCAN5, MCM2, IL15, GARRE1, LOC100129138, ZNF286A, PTPN2, ABCB9,
PCGF2, DGAT1, SETD5, PGLS, DNTTIP1, OTULIN, CWC25, CTSL3P, MAD2L2, POU2F3, ZNF585B, TPRA1, SMG1P1, SMTN, RTL5, ADAMTSL1, SPART, NBPF8, RBFOX2, COL28A1, WRAP53, MSR1, SLC38A10, CBY3, TCHP,
NCOA3, TCTN2, CHD1L, IRF2BP2, BLOC1S4, SEC24A, IFT81, DNLZ, EIF3F, MARCHF5, CRY2, GSE1, LOC100130100, CD14, HSD3B7, PPIG, B3GAT3, SH2B1, TRIM9, ITGBL1, LZTS3, SPHAR, KLF3-AS1, ROR1, IVD,
SKOR1, AGRP, VPS13B, RAB33B, EID3, NBPF1, CTSK, AQP3, INTS4, POLR3E, ERCC6L2, MBD1, TRIM4, LOC100240734, CAND1, ZNF282, NDUFC1, ATG12, LOC729317, CARD17P, SON, SDHAP1, PPP4R1, PFN4, WWC3,
VLDLR, GUSBP3, EDC4, ZNF814, GATD1, SFPQ, DCTN2, ICE1, ZNF789, PIGU, IDNK, TIMP4, TCF15, PPFIA1, USP51, ACBD3, THOC1, CALHM1, RCHY1, KCNJ3, MIS18A, H3C8, PRDM4, EPS15L1, ABCB10,
MTSS1, LOC100131471, ZNF211, LOC729732, TMEM74, OPN1LW, ZBTB14, ZNF177, GALNT18, MSRB1, NBEA, TIMM44, DCAF12, SYNCRIP, USP16, USF3, ZNF333, ZIC2, SALL2, SCLY, KDM4D, ZNF816, CD209

Low expression (2595):
KCNA5 COPS9 MYH11 LAMA3 SRPRA MT1M ACKR3 ENTPD1 ITM2C HTRA3 EYA4 ADCY7 VASN TRIM14 CD27-AS1 TPP1 PPP1R3C MLKL FBLN2 ADRB2 TMTC1 DHRS3 FBLN5 SHROOM2 VIM
LAMA1 BATF2 ITPRIPL2 NWD1 CTSC LRRC32 ACTG2 ASAP3 ASXL3 WBP11P1 CFAP221 SP100 IER3 PROS1 TRUB1 FOXL2 ECE1 EBI3 DDA1 NLRP3 OLFML2A RBM43 IL10RA PTGFRN ID3
LMF1 LOXL1 SAPCD2 KLRC1 SIK1 SASH1 AMOT ARHGAP42 CCN1 LIMS2 PPP1R42 CCDC14 F13A1 SOX17 CNN1 MLEC ACTA2 ITGA6 RAC2 EMP1 AGRN CHST15 GIMAP8 TMEM232 ADCY5
MYOF SEPTIN7 HCRTR1 TICAM1 CXCL5 ADGRG1 CYP1B1 FRG1BP PRSS35 PLXDC2 SALL1 LOC100418883 ID1 ITIH3 SCARF2 FTHL17 FARP1 VSIR SLC38A11 MT2A VWDE CTAGE6 CMKLR1 HACD4 LINC01102
LCNL1 SYNPO2 DNAAF19 CRISPLD1 VGF AR PCDH9 MTTP CCDC74B SELENBP1 WWC1 PTPN13 ZFR2 NRARP DSCAM PHLDA2 KISS1R TEX264 MEST KIFC3 ARSL HEPH ICAM1 LRMDA AEBP1
GLT8D2 PCDH17 MDFIC NPCDR1 POPDC3 HSP90AA1 OVOS1P AJAP1 SAT1 C1S ANO2 IFITM4P ACAA2 AMZ1 ABHD15 DRC11 PHLDB3 LTBP4 MT1L LEF1 NR2F2 TMC4 PHACTR2 RAPGEF3 IFITM2
SRP14P1 SEMA3C GBP2 RBP4 SH3RF1 NDUFS5P7 NTSR2 GNA14 RXRA KIRREL2 NFE2L1 CEBPB FMO4 FOXC1 ICOSLG PPIAP26 CHI3L1 AQP4 SYTL3 TJP1 NPAS3 MYCN CD109 CARMN BMP7
LCE1D TMSB4Y TNFRSF1A CACUL1 TMCO4 MTAP TEAD3 CEACAM20 SHKBP1 MT1B PCGF5 PRRG3 LOC389033 ZMYM2 FUOM TNFAIP2 CRIP1 ATP10D MLNR GALM SLC38A3 PTGIS LARP1 LOC442293 BMP2
ULK4 MTARC2 LUZP2 SLC25A18 SQOR RANBP3L MIS18BP1 SLC2A5 LOC344593 LOC727799 CARD10 P2RY2 TUBB8 COLCA1 ACADL MMP28 TRIM29 ATP13A5 EPCAM TTC23L VWA5A ACSBG1 JUNB ACSS3 BMP8B
CCNA1 FOXS1 RASL10B GRAMD1C TCF7L2 CIMAP3 SIRPG CSPG4 KLF2 CGNL1 TIMP3 PODXL GNG7 HDAC1 KLF4 LCE1A SDK2 KRTAP10-10 PMP2 LRRC27 CRIM1 CD84 CYP1B1-AS1 SESN3 EVX1
